Organism: Homo sapiens
Source: miEAA, GO Annotations indirect mature

microRNAs (25):
hsa-miR-616-5p, hsa-miR-510-3p, hsa-miR-578, hsa-miR-373-5p, hsa-miR-197-3p, hsa-miR-643, hsa-miR-10b-3p, hsa-miR-548c-3p, hsa-miR-375-3p, hsa-miR-514b-5p, hsa-let-7e-5p, hsa-miR-141-3p, hsa-miR-218-5p, hsa-miR-4635, hsa-miR-526b-5p, hsa-miR-21-5p, hsa-miR-371a-5p, hsa-miR-3121-3p, hsa-miR-340-5p, hsa-miR-371b-5p, hsa-miR-3163, hsa-miR-488-5p, hsa-miR-372-5p, hsa-miR-607, hsa-miR-513c-5p

microRNA set: pre-mRNA intronic pyrimidine-rich binding (GO:0097158)
